Set: Network Map Of SARS CoV 2 Signaling WP5115
Species: Homo sapiens
Database: Enrichr library WikiPathways 2024 Human
Set type: genes taking part in a curated pathway
Resource: https://www.wikipathways.org/

Genes (254):
ACE2, ACTB, ACTG1, ADAM9, AGT, AHR, AKT1, AKT1S1, ALB, APOA1, APOA2, APOC1, APOD, APOH, APOL1, APOM, ATE1, ATG13, ATP13A3, ATP6AP1, BID, BIRC5, BST2, BTN3A1, C1QBP,
C1R, C1S, C8A, CAMK4, CARD11, CASP3, CASP5, CASP8, CASP9, CCL1, CCL11, CCL15, CCL2, CCL20, CCL21, CCL22, CCL26, CCL27, CCL3, CCL4, CCL5, CCL8, CCNB1, CCNB2, CCR5,
CCR6, CD14, CD163, CD2, CD226, CD247, CD3E, CD3G, CD4, CD8A, CD8B, CDK1, CEBPB, CFB, CFH, CFI, CFP, CLCC1, COL7A1, COQ8B, CPN1, CRP, CTSB, CTSD, CTSL,
CTSZ, CXCL1, CXCL10, CXCL12, CXCL13, CXCL16, CXCL2, CXCL3, CXCL5, CXCL6, CXCL8, CXCL9, CXCR1, CXCR2, DDIT4, DEPTOR, DUSP1, EGR1, EIF4A2, EIF4E, EIF4EBP1, ERLEC1, FGA, FGB, FGF2,
FGG, FN1, FOS, FYN, G3BP1, G3BP2, GABARAPL2, GGH, GP1BA, GSN, GTF2F2, GTSE1, HBB, HBD, HIF1A, HLA-DRA, HLA-DRB1, HLA-DRB5, HP, HRG, HSPA8, IFI27, IFI44L, IFI6, IFIH1,
IFIT1, IFITM1, IFITM3, IFNB1, IFNG, IGFBP3, IGLL1, IKBKG, IL10, IL12A, IL13, IL16, IL17A, IL18, IL18RAP, IL1A, IL1B, IL1R2, IL21, IL22, IL33, IL4, IL5, IL6, IL7,
IL9, INTS4, IRAK1, IRF3, IRF9, ITCH, ITGA3, ITIH3, ITIH4, JAK1, JAK2, JUN, JUNB, LARP1, LBP, LCK, LGALS3BP, LRG1, MAP1LC3B, MAPK8, MARK2, MAVS, MDN1, MIB1, MLST8,
MMP25, MOV10, MTOR, MX1, MYD88, NEK9, NFATC3, NFKB2, NKRF, NLRP1, NLRP3, NPTX1, NTRK1, OAS2, OS9, PARP2, PF4, PIAS1, PITRM1, PMPCB, PRG3, PRKCQ, PTGS2, PTPN6, RAC1,
RAP1GDS1, RHEB, RIGI, RPS6, RPTOR, RRAS, RRM2, RTN4, SAA1, SAA2, SACK1A, SDF2, SELP, SERPINA10, SERPINA5, SERPINE1, SIGMAR1, SKAP1, SMAD1, SMAD5, SRP19, SRP54, SRP72, STAT1, STEAP3,
TBK1, TBKBP1, TF, TGFBR2, TLE1, TLE3, TNF, TNFSF10, TOMM70, TP53I3, TPO, TRAF2, TRAF3, TRAF6, TRIM59, TRO, TRPM2, TSLIG3A, UGGT2, ULK1, UPF1, VPS11, VPS16, VPS18, VPS33A,
VPS36, VPS41, WDR74, ZAP70
